# NADH dehydrogenase (quinone) (non-electrogenic) activity

Organism: Drosophila melanogaster
Source: Gene Ontology annotations
Aspect: molecular function
Evidence codes: ISS sequence or structural similarity

Catalysis of the reaction: NADH + H+ + a quinone = NAD+ + a quinol.

Genes annotated directly (1):
- CG17221 (uncharacterized protein): enables, ISS

Identifier: GO:0050136
Parent terms: is a NADH dehydrogenase activity; is a NAD(P)H dehydrogenase (quinone) activity
